Organism: Homo sapiens
Source: miEAA, miRWalk GO mature

microRNAs (69):
- hsa-miR-99a-5p
- hsa-miR-25-3p
- hsa-miR-150-5p
- hsa-miR-183-5p
- hsa-miR-524-5p
- hsa-miR-93-3p
- hsa-let-7c-5p
- hsa-miR-181a-5p
- hsa-miR-206
- hsa-miR-34b-3p
- hsa-miR-562
- hsa-miR-148b-5p
- hsa-miR-30a-5p
- hsa-miR-18a-5p
- hsa-miR-339-5p
- hsa-miR-21-5p
- hsa-miR-744-5p
- hsa-miR-144-3p
- hsa-miR-30b-5p
- hsa-miR-27b-3p
- hsa-miR-769-3p
- hsa-miR-145-5p
- hsa-let-7b-5p
- hsa-miR-760
- hsa-miR-98-5p
- hsa-miR-24-3p
- hsa-miR-107
- hsa-miR-185-5p
- hsa-miR-200c-3p
- hsa-miR-18a-3p
- hsa-miR-615-3p
- hsa-miR-26a-5p
- hsa-miR-1-3p
- hsa-miR-106a-5p
- hsa-miR-324-3p
- hsa-miR-877-5p
- hsa-miR-155-5p
- hsa-miR-129-5p
- hsa-miR-320a-3p
- hsa-miR-34c-5p
- hsa-miR-23b-3p
- hsa-miR-335-5p
- hsa-miR-320b
- hsa-miR-221-3p
- hsa-miR-92a-1-5p
- hsa-miR-10b-5p
- hsa-miR-16-5p
- hsa-miR-769-5p
- hsa-miR-296-3p
- hsa-miR-30c-5p
- hsa-miR-130b-5p
- hsa-miR-181b-5p
- hsa-miR-100-5p
- hsa-miR-326
- hsa-miR-17-5p
- hsa-miR-124-3p
- hsa-miR-375-3p
- hsa-miR-141-3p
- hsa-miR-92a-3p
- hsa-miR-122-5p
- hsa-miR-1287-5p
- hsa-miR-34a-5p
- hsa-miR-181c-5p
- hsa-miR-10a-5p
- hsa-miR-484
- hsa-miR-449a
- hsa-miR-26b-5p
- hsa-miR-196a-5p
- hsa-miR-378a-3p

microRNA set: GO0007220 notch receptor processing
